# PMC4388387-pone.0122333.s001.xls-MDA-MB-468 WTG Up 12h-Unnamed 1

Organism: Homo sapiens
Source: Enrichr library Rummagene signatures
Set type: gene sets mined from supplementary tables of open-access papers
Resource: https://rummagene.com/

Labelled up (79):
- A4GALT (alpha 1,4-galactosyltransferase (P1PK blood group))
- ABCB1 (ATP binding cassette subfamily B member 1)
- AGR2 (anterior gradient 2, protein disulphide isomerase family member)
- ANKRD1 (ankyrin repeat domain 1)
- APCDD1 (APC down-regulated 1)
- APOBEC3B (apolipoprotein B mRNA editing enzyme catalytic subunit 3B)
- APOBEC3D (apolipoprotein B mRNA editing enzyme catalytic subunit 3D)
- APOBEC3F (apolipoprotein B mRNA editing enzyme catalytic subunit 3F)
- APOBEC3G (apolipoprotein B mRNA editing enzyme catalytic subunit 3G)
- APOBEC3H (apolipoprotein B mRNA editing enzyme catalytic subunit 3H)
- AQP3 (aquaporin 3 (Gill blood group))
- ARL9 (ARF like GTPase 9)
- AXIN2 (axin 2)
- BMP4 (bone morphogenetic protein 4)
- BMP7 (bone morphogenetic protein 7)
- CCL20 (C-C motif chemokine ligand 20)
- CEACAM1 (CEA cell adhesion molecule 1)
- CEACAM5 (CEA cell adhesion molecule 5)
- CEACAM6 (CEA cell adhesion molecule 6)
- CEACAM7 (CEA cell adhesion molecule 7)
- CYP1A1 (cytochrome P450 family 1 subfamily A member 1)
- CYP24A1 (cytochrome P450 family 24 subfamily A member 1)
- CYP26B1 (cytochrome P450 family 26 subfamily B member 1)
- CYP2S1 (cytochrome P450 family 2 subfamily S member 1)
- DDIT4L (DNA damage inducible transcript 4 like)
- DIRAS2 (DIRAS family GTPase 2)
- EDAR (ectodysplasin A receptor)
- EVA1A (eva-1 homolog A, regulator of programmed cell death)
- EVA1C (eva-1 homolog C)
- FAM171B (family with sequence similarity 171 member B)
- FOXQ1 (forkhead box Q1)
- FYN (FYN proto-oncogene, Src family tyrosine kinase)
- HSD11B2 (hydroxysteroid 11-beta dehydrogenase 2)
- IGFL2 (IGF like family member 2)
- IGFL3 (IGF like family member 3)
- IGFL4 (IGF like family member 4)
- JAG2 (jagged canonical Notch ligand 2)
- KIF26B (kinesin family member 26B)
- KRT23 (keratin 23)
- KRTAP3-1 (keratin associated protein 3-1)
- LAMP3 (lysosome associated membrane protein 3)
- LDOC1 (LDOC1 regulator of NFKB signaling)
- LGR6 (leucine rich repeat containing G protein-coupled receptor 6)
- LPAR1 (lysophosphatidic acid receptor 1)
- LURAP1L (leucine rich adaptor protein 1 like)
- LY6G6C (lymphocyte antigen 6 family member G6C)
- MAB21L4 (mab-21 like 4)
- MAP2 (microtubule associated protein 2)
- MMP2 (matrix metallopeptidase 2)
- NKD1 (NKD inhibitor of Wnt signaling pathway 1)
- OLFML3 (olfactomedin like 3)
- OR10S1 (olfactory receptor family 10 subfamily S member 1)
- PCSK6 (proprotein convertase subtilisin/kexin type 6)
- PIK3C2B (phosphatidylinositol-4-phosphate 3-kinase catalytic subunit type 2 beta)
- PPARD (peroxisome proliferator activated receptor delta)
- PSG1 (pregnancy specific beta-1-glycoprotein 1)
- PSG3 (pregnancy specific beta-1-glycoprotein 3)
- PSG4 (pregnancy specific beta-1-glycoprotein 4)
- PSG6 (pregnancy specific beta-1-glycoprotein 6)
- PSG7 (pregnancy specific beta-1-glycoprotein 7)
- PSG8 (pregnancy specific beta-1-glycoprotein 8)
- PSG9 (pregnancy specific beta-1-glycoprotein 9)
- PTGER2 (prostaglandin E receptor 2)
- PYCR1 (pyrroline-5-carboxylate reductase 1)
- QPCT (glutaminyl-peptide cyclotransferase)
- RGCC (regulator of cell cycle)
- RNF43 (ring finger protein 43)
- SBSPON (somatomedin B and thrombospondin type 1 domain containing)
- SCEL (sciellin)
- SLCO2A1 (solute carrier organic anion transporter family member 2A1)
- SNCAIP (synuclein alpha interacting protein)
- SNTB1 (syntrophin beta 1)
- STRA6 (signaling receptor and transporter of retinol STRA6)
- TFPI2 (tissue factor pathway inhibitor 2)
- TMEM64 (transmembrane protein 64)
- VSNL1 (visinin like 1)
- WNT5A (Wnt family member 5A)
- ZNF703 (zinc finger protein 703)
- ZNRF3 (zinc and ring finger 3)

Study: PMC4388387
